# negative regulation of stem cell proliferation

Organism: Macaca mulatta
Source: Gene Ontology annotations
Aspect: biological process
Evidence codes: IEA electronic annotation

Any process that stops, prevents or reduces the frequency, rate or extent of stem cell proliferation.

Genes annotated directly (3):
- FBLN1 (fibulin 1): involved in, IEA
- FERMT1 (FERM domain containing kindlin 1): involved in, IEA
- KDF1 (keratinocyte differentiation factor 1): involved in, IEA

Identifier: GO:2000647
Parent terms: is a negative regulation of cell population proliferation; is a regulation of stem cell proliferation
Regulates: negatively regulates stem cell proliferation
